# increased interleukin-1 secretion

Organism: Mus musculus
Source: Mouse Genome Informatics, Mammalian Phenotype annotations of single-gene genotypes

increase in the production or release of a soluble factor produced by monocytes, macrophages and other cells, which activates T-lymphocytes and potentiates their response to mitogens or antigens

Genes whose perturbation gives this phenotype (2):
- Socs4 (suppressor of cytokine signaling 4): Socs4<m1Nch>/Socs4<m1Nch> PMID:24809749
- Rora (RAR-related orphan receptor alpha): Rora<sg>/Rora<sg> PMID:2230805

Identifier: MP:0008651
Synonyms: increased epidermal cell derived thymocyte-activating factor secretion; increased IL-1 secretion; increased interleukin I secretion; increased lymphocyte-activating factor secretion; increased macrophage cell factor secretion; increased T helper factor secretion
Parent terms: is a abnormal interleukin-1 secretion
